Cell type: Tumor cells, Gut
Species: Homo sapiens
Database: singleCellBase
Subtypes: Gastric adenocarcinoma cells; Gastric cancer
Papers: Single-Cell Genomic Characterization Reveals the Cellular Reprogramming of the Gastric Tumor Microenvironment
Tissue: Gut

Markers, PMID 32060101 (2):
TFF3, EPCAM

Markers, PMID 32060101 (4):
HES1, KRT17, KRT7, SOX4
